GO term: negative regulation of smooth muscle cell proliferation
Species: Xenopus laevis
Database: Gene Ontology annotations
Description: Any process that stops, prevents or reduces the rate or extent of smooth muscle cell proliferation.
Identifier: GO:0048662
Synonyms: down regulation of smooth muscle cell proliferation; down-regulation of smooth muscle cell proliferation; downregulation of smooth muscle cell proliferation; negative regulation of SMC proliferation
Parent terms: is a negative regulation of cell population proliferation; is a regulation of smooth muscle cell proliferation
Regulates: negatively regulates smooth muscle cell proliferation
Aspect: biological process
Evidence codes: IEA electronic annotation

Genes annotated directly (2):
- ptgir.L (prostaglandin I2 receptor L homeolog): acts upstream of or within, IEA
- ptgir.S (prostaglandin I2 receptor S homeolog): acts upstream of or within, IEA
